Gene list: PMC4060771-170289.f1.pdf-555-GATA3 GATA3
Species: Homo sapiens
Database: Enrichr library Rummagene transcription factors
Study: PMC4060771
Set type: gene sets mined from supplementary tables of open-access papers
Resource: https://rummagene.com/

Genes (47):
- NAGS (N-acetylglutamate synthase)
- TGFBR3 (transforming growth factor beta receptor 3)
- DLX4 (distal-less homeobox 4)
- FAM117A (family with sequence similarity 117 member A)
- TEX19 (testis expressed 19)
- ZNF488 (zinc finger protein 488)
- CLTRN (collectrin, amino acid transport regulator)
- TFF2 (trefoil factor 2)
- SOX30 (SRY-box transcription factor 30)
- FAM169A (family with sequence similarity 169 member A)
- CHKA (choline kinase alpha)
- F7 (coagulation factor VII)
- PALM3 (paralemmin 3)
- SLCO2B1 (solute carrier organic anion transporter family member 2B1)
- P2RX4 (purinergic receptor P2X 4)
- SLC30A1 (solute carrier family 30 member 1)
- SYTL1 (synaptotagmin like 1)
- PEX13 (peroxisomal biogenesis factor 13)
- PAK6 (p21 (RAC1) activated kinase 6)
- ASGR1 (asialoglycoprotein receptor 1)
- IGF2BP1 (insulin like growth factor 2 mRNA binding protein 1)
- AIG1 (androgen induced 1)
- GGTLC2 (gamma-glutamyltransferase light chain 2)
- LRP5 (LDL receptor related protein 5)
- GGT1 (gamma-glutamyltransferase 1)
- PECR (peroxisomal trans-2-enoyl-CoA reductase)
- GET4 (guided entry of tail-anchored proteins factor 4)
- PRODH (proline dehydrogenase 1)
- SLC6A8 (solute carrier family 6 member 8)
- GGT3P (gamma-glutamyltransferase 3 pseudogene)
- BUB1B-PAK6 (BUB1B-PAK6 readthrough)
- SERPINA5 (serpin family A member 5)
- GGTLC3 (gamma-glutamyltransferase light chain family member 3)
- TM7SF2 (transmembrane 7 superfamily member 2)
- SH3TC1 (SH3 domain and tetratricopeptide repeats 1)
- RHOF (ras homolog family member F, filopodia associated)
- RAB11FIP4 (RAB11 family interacting protein 4)
- GGT2P (gamma-glutamyltransferase 2, pseudogene)
- MSX2 (msh homeobox 2)
- KMT5B (lysine methyltransferase 5B)
- DBP (D-box binding PAR bZIP transcription factor)
- LPCAT2 (lysophosphatidylcholine acyltransferase 2)
- TNNC1 (troponin C1, slow skeletal and cardiac type)
- DNAH14 (dynein axonemal heavy chain 14)
- GGTLC1 (gamma-glutamyltransferase light chain 1)
- CHCHD5 (coiled-coil-helix-coiled-coil-helix domain containing 5)
- HSD17B12 (hydroxysteroid 17-beta dehydrogenase 12)
